Disease: intrinsic cardiomyopathy
Species: Danio rerio
Database: Alliance of Genome Resources disease annotations
Description: A cardiomyopathy that is characterized as weakness in the muscle of the heart that is not due to an identifiable external cause.
Identifier: DOID:0060036
Parent terms: is a cardiomyopathy
Child terms with annotated genes: arrhythmogenic right ventricular cardiomyopathy (27); left ventricular noncompaction (23); arrhythmogenic biventricular cardiomyopathy (1); hypertrophic cardiomyopathy (173); dilated cardiomyopathy (350); long QT syndrome (37); restrictive cardiomyopathy (42)
Further genes annotated only to more specific terms: 500
Evidence codes: IEA electronic annotation

Associated genes (37):
- tnnt2c (troponin T2c, cardiac): implicated via orthology, IEA based on up (Dme)
- rplp1 (ribosomal protein lateral stalk subunit P1): implicated via orthology, IEA based on RpLP1 (Dme)
- rps3 (ribosomal protein S3): implicated via orthology, IEA based on RpS3 (Dme)
- tnnt3b (troponin T type 3b (skeletal, fast)): implicated via orthology, IEA based on up (Dme)
- rps13 (ribosomal protein S13): implicated via orthology, IEA based on RpS13 (Dme)
- tnnt2e (troponin T2e, cardiac): implicated via orthology, IEA based on up (Dme)
- daam1b (dishevelled associated activator of morphogenesis 1b): implicated via orthology, IEA based on Daam1 (Mmu)
- cct6a (chaperonin containing TCP1, subunit 6A (zeta 1)): implicated via orthology, IEA based on CCT6 (Dme)
- myh7l (myosin heavy chain 7-like): marker via orthology, IEA based on MYH7 (Hsa)
- rps5 (ribosomal protein S5): implicated via orthology, IEA based on RpS5a (Dme)
- daam1a (dishevelled associated activator of morphogenesis 1a): implicated via orthology, IEA based on Daam1 (Mmu)
- tnnt2b (troponin T type 2b (cardiac)): implicated via orthology, IEA based on up (Dme)
- cct3 (chaperonin containing TCP1, subunit 3 (gamma)): implicated via orthology, IEA based on CCT3 (Dme)
- tnnt1 (troponin T type 1 (skeletal, slow)): implicated via orthology, IEA based on up (Dme)
- smyhc1 (slow myosin heavy chain 1): marker via orthology, IEA based on MYH7 (Hsa)
- myh7 (myosin heavy chain 7): marker via orthology, IEA based on MYH7 (Hsa)
- smyhc2 (slow myosin heavy chain 2): marker via orthology, IEA based on MYH7 (Hsa)
- tnnt2a (troponin T type 2a (cardiac)): implicated via orthology, IEA based on up (Dme)
- nppa (natriuretic peptide A): marker via orthology, IEA based on NPPA (Hsa)
- smyhc3 (slow myosin heavy chain 3): marker via orthology, IEA based on MYH7 (Hsa)
- traf6 (TNF receptor-associated factor 6): marker via orthology, IEA based on TRAF6 (Hsa)
- rps15a (ribosomal protein S15a): implicated via orthology, IEA based on RpS15Aa (Dme)
- cct5 (chaperonin containing TCP1, subunit 5 (epsilon)): implicated via orthology, IEA based on CCT5 (Dme)
- rpl5a (ribosomal protein L5a): implicated via orthology, IEA based on RpL5 (Dme)
- rps17 (ribosomal protein S17): implicated via orthology, IEA based on RpS17 (Dme)
- cct7 (chaperonin containing TCP1, subunit 7 (eta)): implicated via orthology, IEA based on CCT7 (Dme)
- tnnt3a (troponin T type 3a (skeletal, fast)): implicated via orthology, IEA based on up (Dme)
- mrps2 (mitochondrial ribosomal protein S2): implicated via orthology, IEA based on mRpS2 (Dme)
- rps3a (ribosomal protein S3A): implicated via orthology, IEA based on RpS3A (Dme)
- cct4 (chaperonin containing TCP1, subunit 4 (delta)): implicated via orthology, IEA based on CCT4 (Dme)
- tnnt2d (troponin T2d, cardiac): implicated via orthology, IEA based on up (Dme)
- rpl27a (ribosomal protein L27a): implicated via orthology, IEA based on RpL27A (Dme)
- dsg2.1 (desmoglein 2, tandem duplicate 1): implicated via orthology, IEA based on Dsg2 (Mmu)
- zgc:114188 (zgc:114188): implicated via orthology, IEA based on RpS17 (Dme)
- dsg2l (desmoglein 2 like): implicated via orthology, IEA based on Dsg2 (Mmu)
- rpl5b (ribosomal protein L5b): implicated via orthology, IEA based on RpL5 (Dme)
- mrps33 (mitochondrial ribosomal protein S33): implicated via orthology, IEA based on mRpS33 (Dme)
